Organism: Homo sapiens
Source: MSigDB 2026.2.Hs, Human Phenotype Ontology

Members (20):
REST, PDGFRB, ABCA5, TSC2, KCNH1, SOS1, ELMO2, IFNG, DHCR24, ZNF862, ANTXR2, FAM20A, ATP6V1B2, NOTCH3, TSC1, CDKN1B, MEN1, FAM20C, KCNN3, CDKN2B

Set: HP_GINGIVAL_FIBROMATOSIS
Gingival fibromatosis. The presence of fibrosis of the gingiva. [https://orcid.org/0000-0002-0736-9199]
Exact source: HP:0000169
